# gga-miR-1354

Organism: Gallus gallus
Source: miRDB v6.0
Method: targets predicted by MirTarget, scored from 50 to 100; a score above 80 is most likely real

Predicted targets, score 80 to 90 (17):
- ADGRG6 (adhesion G protein-coupled receptor G6)
- ASCL1 (achaete-scute family bHLH transcription factor 1)
- BNC2 (basonuclin 2)
- CERT1 (ceramide transporter 1)
- ELOVL7 (ELOVL fatty acid elongase 7)
- GTF2A2 (general transcription factor IIA subunit 2)
- HMX1 (H6 family homeobox 1)
- MCEE (methylmalonyl-CoA epimerase)
- MYO16 (myosin XVI)
- PECAM1 (platelet and endothelial cell adhesion molecule 1)
- PGAP4 (post-GPI attachment to proteins GalNAc transferase 4)
- PIBF1 (progesterone immunomodulatory binding factor 1)
- PM20D1 (peptidase M20 domain containing 1)
- PRKAG2 (protein kinase AMP-activated non-catalytic subunit gamma 2)
- SPTSSB (serine palmitoyltransferase, small subunit B)
- TMEM131 (transmembrane protein 131)
- TMEM204 (transmembrane protein 204)

Predicted targets, score 90 to 100 (4):
GABRA2, RBPJ, UBFD1, YTHDF2

Transcript models since retired from RefSeq, score 80 or more (7):
XM_015277634 XM_015277635 XM_015277636 XM_015280203 XM_015284080 XM_015285483 XM_015294779
